Gene set: sirpg
Species: Homo sapiens
Database: Harmonizome dataset GeneRIF Biological Term Annotations
Description: signal-regulatory protein gamma. The protein encoded by this gene is a member of the signal-regulatory protein (SIRP) family, and also belongs to the immunoglobulin superfamily. SIRP family members are receptor-type transmembrane glycoproteins known to be involved in the negative regulation of receptor tyrosine kinase-coupled signaling processes. Alternatively spliced transcript variants encoding different isoforms have been described. [provided by RefSeq, Jul 2008] (NCBI Entrez Gene Database, 55423)
Set type: biological term
Association: gene-biological term associations from literature-supported statements describing functions of genes
Measurement: association by literature curation

Genes (3):
- SIRPG (signal regulatory protein gamma)
- TNFRSF14 (TNF receptor superfamily member 14)
- SIRPA (signal regulatory protein alpha)
